# hsa-miR-508-3p

Organism: Homo sapiens
Source: Harmonizome dataset TargetScan Predicted Conserved microRNA Targets
Set type: microRNA
Association: target gene-microRNA associations predicted using conserved miRNA seed sequences
Measurement: association by computational motif search

Genes (305):
SETD7, CDC14B, ARL4C, HACD3, ATL2, CCNA2, TFAP2B, CPNE2, CERT1, NFKB1, HEATR5A, SORCS1, PHYHIPL, RMND1, MPHOSPH9, CLASP1, NSD3, MSTN, GPR65, NUMB, PGGT1B, PIKFYVE, MAGT1, ANXA7, MAPK1IP1L,
C17orf78, ZBTB44, CASP3, TOB2, SLAIN2, EIF3J, SCN2A, RNASEH2C, FHIP2A, RAB12, HTR2C, CENPP, NDN, FRS2, GRM8, MINDY2, CCNYL1, XPR1, RHOQ, FGF7, SREK1, SATB1, SMIM19, MFAP3L, SMAD4,
NFIB, UBASH3B, PCMT1, CNN3, LMO3, SALL4, RAPH1, FCHSD2, MARS1, LAMTOR3, RBM27, MBD1, SEPTIN7, DNAJB1, SRSF1, CPNE3, HMGA2, PEX13, IRX2, ERICH3, MAP6D1, RBFOX2, HBP1, SOCS3, TSC1,
AGO2, HOXA1, PPP4R3A, SRRM4, NDST1, BDNF, DOK6, TAB3, FBN1, DMXL1, CECR2, GLCE, GAREM1, FMNL2, SLC5A3, NSD2, AHSA2P, ENAH, ADCYAP1, ACOX1, PHACTR4, SUB1, ENPP6, KCNA4, NR4A3,
SDK1, FBXW7, SLC35D1, MAP7D3, IKZF2, BICRAL, ZBTB18, TSC22D2, FAM20B, BMI1, NLK, NCALD, COMMD3-BMI1, ARK2C, ELOVL7, CHMP7, RAD23B, ERF, CRLF3, MITF, ASH1L, RNFT2, RYBP, TBXT, FOXJ3,
GXYLT1, FZD5, HOXD1, MXD1, ORC4, RBMS1, ARMC8, CACNB2, ISL1, RIMS1, KIAA1549, WWP2, ELMOD2, LCLAT1, OS9, ZC3H4, TMEM98, FBXW2, EFNA2, TRHDE, CGNL1, NONO, LEF1, MTMR2, ZEB1,
CLYBL, NCOA1, ZC3H6, RECK, HSPE1-MOB4, TPCN1, MOB4, TMX4, CHD5, RASSF8, SKIDA1, ADNP, DAZAP1, EGR3, CD2AP, TENM2, VAPA, WEE1, ABHD13, SLK, MECOM, NEUROD2, PARD3, LIN7C, ROBO1,
DPH6, PURB, PPIL1, PPARA, RNF207, GBA2, OTP, PDIK1L, PDGFRA, S100PBP, PPP2R2C, ABLIM3, PFN2, SYNE2, CADM2, PIGR, MCF2L2, SLC31A1, EYA2, CTDSPL2, SLC41A1, RALGAPB, OTX2, NR2C2, EYA3,
PNRC1, CUX1, NAV1, TNPO3, MRTFA, SIX3, CDK13, HID1, CC2D1A, SMPD3, TNPO1, NPAS2, UBE2V1, SYT5, PEDS1-UBE2V1, RTL9, EYA1, RANBP9, TGFBR2, C1orf21, CACNB3, UBP1, RBM24, KCNH8, AZI2,
MBD6, SMG1, NDRG4, CORO1C, FURIN, DHDDS, USP14, RASSF3, NPAS3, TCF12, ZNF609, RAPGEF5, FLRT3, ZNRF1, ARHGEF12, TSPAN2, FZD4, UBE2R2, SPTBN1, DNAJC6, MEF2D, RAP2A, UBR1, SEM1, HEPACAM,
FAF2, ADGRL1, TLK1, FRMD4A, AGPAT3, DCBLD2, PAX2, RAB35, SYNCRIP, UBE2H, MYO5A, PHF19, SCARB2, SGMS2, BEND3, FBXO41, AKAP13, FAM199X, NFIA, GSE1, LSAMP, TTBK1, MTMR3, RBMS3, GATA2,
UBE2K, ZNF148, THRB, TACC1, PDE4D, LPGAT1, PRDM16, SPTY2D1, DNAL1, GSK3B, DCAF10, HYCC2, ZCCHC14, SCAI, ELL2, SLC36A1, ANKRD52, DCP2, RSBN1, SPRED2, REST, PITPNM2, ABHD2, NR5A2, MAP3K13,
DLG2, ABL2, SPIN3, BTBD7, KCNN3

Link: http://www.targetscan.org/cgi-bin/targetscan/vert_70/targetscan.cgi?mirg=hsa-miR-508-3p
